GO term: NatA complex
Species: Xenopus laevis
Database: Gene Ontology annotations
Description: A conserved complex that catalyzes the transfer of an acetyl group to an N-terminal Ser, Ala, Gly, or Thr residue of a protein acceptor molecule. In Saccharomyces the complex includes Nat1p and Ard1p, and may contain additional proteins.
Identifier: GO:0031415
Synonyms: N-terminal acetyltransferase A complex
Parent terms: is a N-terminal protein acetyltransferase complex
Aspect: cellular component
Evidence codes: IEA electronic annotation

Genes annotated directly (2):
- naa10.L (N(alpha)-acetyltransferase 10, NatA catalytic subunit L homeolog): part of, IEA
- naa10.S (N(alpha)-acetyltransferase 10, NatA catalytic subunit S homeolog): part of, IEA
